# EGR1 (early growth response 1)

Organism: Homo sapiens
Source: ChEA3 tissue library, liver
Content: genes co-expressed with the factor in samples of this tissue

Co-expressed genes (300):
FOSB, EGR4, C5AR1, KLF2, OTUD1, OSM, IGHV3-72, ELANE, DEFA1B, AZU1, MMP25, PRRT4, LTF, PRTN3, MMP9, CEBPE, SPI1, CTSG, DEFA3, MLNR, IL1B, PGLYRP1, MPO, CA1, NLRP3,
HK3, SLC11A1, IGHV3-54, OR2B11, DEFA1, RETN, CD83, CH17-60O17.7, OSCAR, PRAM1, IGHJ3P, RP11-1166P10.8, IRS2, MTCYBP22, SLC38A9, GPR84, NCF1B, DEFA4, IGHA2, NR4A1, NCF1, WAS, IGHV3-7, DOK3, CFAP144P2,
MMP8, IGHG2, RP11-229P13.27, BPI, LILRB2, RAB44, IGHV3OR16-9, IGHV3-71, NFAM1, LLNLF-173C4.2, FMNL1, FBXL14, GPR132, CEBPB, RP11-192H23.4, PLK3, FCAR, APOBR, F8A2, C15orf40, CEACAM4, IL1R2, ZC3H12A, NTNG2, KLF4,
MXD1, IGHJ2P, IGHJ3, LMTK1, IGHV3-25, IGLV3-6, IGHJ1, FPR2, IGHA1, IGHV3-35, CCL3L3, ITGAX, RELT, JUN, LILRB3, CSF3R, TNK2, GPR15, ITGAM, RASGRP4, IGHV3-76, CTB-14A14.1, IGHV3-23, FUT7, MEFV,
RP1-229K20.5, FPR1, MIDN, IGLV8-61, TNF, GMIP, RP1-85D24.3, IGLV7-43, HCK, IGHV3OR16-16, FOLR3, TNFAIP3, MS4A3, IGHJ2, TAMALIN, IGHV3-47, IGHV3-19, AC018755.18, AC010184.1, SLC15A3, IGHV2OR16-5, EGR3, NCF1C, NCF4, EGR2,
IGHV3-38, HLA-DPA2, CLEC4E, SERPINB10, IGKV7-3, TLNRD1, IGHM, IGHV3-6, IGHV4-4, THBD, IGLV10-54, IER2, GPR27, PLEKHO2, CSF2RB, PADI2, SEMA6B, LRRC25, SEMA4A, IGHV1-45, RP11-398A8.2, IGHV3-60, IGHV5-51, TREM1, RP11-12A2.1,
RP11-644F5.17, MAP1S, IGHEP1, CXCR1, IGHD3-22, FAM157A, SH2B2, IGHJ4, IGHV3-66, ACOD1, ARHGAP4, B3GNT8, CFP, CH17-212P11.4, LL22NC03-88E1.18, CEND1P1, IGHV3-52, CEACAM8, CCDC88B, ZCCHC13, IER5, RP11-361F19.1, RGL4, RP11-326K13.2, CCL3L1,
ELL, OR1I1, IGHV3-75, CD163, ALOX5, ATP2A3, C10orf55, RP5-892F13.2, CD177, AGAP2, NFKBIZ, MARK2P14, CLEC5A, MMP19, HBD, JUNB, AC005040.3, SOCS3, RP5-1125M8.3, FGD2, CH17-224D4.2, RIN3, MAFB, ARRB2, PRSS57,
NLRP12, TRIM77BP, PFKFB3, NCF2, IGKV2-38, STX11, JAK3, AP5B1, HSPA7, IL10, IGKV1-22, EIF4A3P1, DYNLT4, IGHJ5, SLC4A1APP2, IGHV3-41, ADGRG3, NRROS, IL17RA, FCN1, CCRL2, ATG2A, ZNF877P, TNFRSF1B, FCGR3B,
RGS19, CYTH4, PER1, SLC43A2, PLCB2, AC136616.2, BTBD19, KRTAP17-1, GPR183, BAG3, IGLJ3, FRAT1, RNF144B, SIRPB1, JUND, IGHV3-15, SIGLEC5, CSRNP1, IGHV3OR16-13, MTND1P18, PLAUR, PNPLA1, LCP2, BCL2A1, RNASE2,
IGHV3-62, IGHV3-74, RP11-65B23.3, IGHVII-22-1, RP11-815I9.3, IGLV3-27, AC103563.5, GFRA2, CAMP, CSF1R, ASTL, DEFT1P, PEAK3, CH17-128G5.1, NR4A2, RP11-74D3.2, ZYX, RP11-326A19.2, TRPM2, RASSF2, TRBV23OR9-2, MYO1F, RP11-476J6.1, NFKBID, AC008984.5,
OR6K3, VN1R96P, RP5-1136G13.1, OR6N1, AC008984.7, OLIG1, IGKV2-24, SBNO2, KDM6B, KNOP1P3, CD300LB, ARC, LINGO3, VAV1, IGLV3-9, IMMP1LP3, ZFP36, MOB3A, EREG, IGKJ5, ABCA13, AKNA, EHD1, FGR, CH17-224D4.1
